Phenotype: synaptic vesicle endocytosis variant
Species: Caenorhabditis elegans
Database: WormBase phenotype annotations
Description: Variations in the uptake of a small membrane-bound organelle, filled with neurotransmitter(s) and/or neuropeptides, by the invagination of small region of the plasma membrane to form a new membrane-bounded vesicle compared to control(Wormatlas).
Identifier: WBPhenotype:0001514
Parent terms: is a endocytic transport defect; is a synaptic vesicle homeostasis variant

Genes whose perturbation gives this phenotype (3):
- unc-57 (Endophilin-A homolog): (allele) WBPaper00065295
- snt-1 (C2 domain-containing protein;Synaptotagmin-1): (allele) WBPaper00002316
- unc-26 (Synaptojanin): (allele) WBPaper00004275
